Organism: Caenorhabditis elegans
Source: WormEnrichr library GO Biological Process AutoRIF Predicted zscore
Set type: genes predicted for the term from their co-expression with genes already linked to it

Genes (200):
vps-8, gcn-2, catp-8, hcp-2, smgl-2, F26G1.1, ubr-4, fbxa-107, elpc-1, bmk-1, F25G6.9, dom-3, parn-1, F55A3.6, trr-1, clk-2, wrn-1, spt-5, trpp-11, met-2, W06A11.4, msh-2, C30G12.6, tbck-1, Y57A10A.7,
drp-1, heri-1, Y53C10A.1, F55A11.4, Y102A5C.35, mes-3, R11D1.1, F57C9.4, lin-49, hrpk-2, tbcd-1, ints-2, polq-1, hira-1, M116.5, apc-17, bltp-2, npp-6, fbxa-95, npp-10, T16G12.6, nfi-1, fbxa-193, snpc-4, mus-101,
bath-34, npp-14, srgp-1, smc-5, bath-12, syf-3, lex-1, tra-2, btf-1, mel-28, zyg-9, Y57A10A.4, T24B8.7, dgk-4, duo-2, coh-3, rpc-1, R119.1, tpp-2, smg-3, msh-5, bath-14, B0511.12, ttc-17, teg-4,
drh-3, smgl-1, npp-3, prp-8, citk-2, let-363, ctf-18, top-2, bath-11, ego-1, evl-14, smc-6, parg-1, dcaf-1, rad-50, lin-13, tftc-3, dna-2, nmy-2, cpsf-1, him-1, mre-11, B0250.7, brf-1, gon-4,
cyk-3, klp-19, let-716, rtel-1, mtr-4, Y48G1BM.8, C09D4.4, rmh-1, coh-4, C46A5.6, msh-6, gro-1, K06B9.4, catp-6, eri-1, glp-1, ddx-19, npp-21, sna-3, athp-2, sftb-1, F52C6.3, fbxc-43, zim-3, ints-1,
sec-8, rgr-1, C28A5.1, pold-1, fbxa-203, rpb-2, bath-1, F54B3.1, isw-1, T26A5.2, C18H2.2, ubr-5, pik-1, atm-1, daf-15, bath-7, smc-4, B0001.5, npp-15, toe-1, fnci-1, fbxa-207, set-5, rcq-5, pole-1,
ddb-1, cep-1, hsr-9, hcp-1, glh-3, Y71H2B.5, lars-1, puf-12, nrde-2, M162.9, mtk-1, Y110A7A.9, hrde-4, fbxa-118, fbxa-117, ocrl-1, C27F2.7, Y119C1A.1, emb-5, ani-1, etc-1, nefr-1, rod-1, ints-7, R05D3.12,
cua-1, C28H8.3, herd-1, atl-1, apc-1, rrf-3, F09E5.10, him-17, htp-3, cdc-5L, duo-1, Y71H2B.11, K05C4.4, F55A3.7, aspm-1, tim-1, spd-5, sin-3, cku-70, hcp-4, apr-1, aap-1, ythc-2, scc-1, duo-3

Gene list: production of siRNA involved in RNA interference (GO:0030422)
